Organism: Saccharomyces cerevisiae S288C
Source: Saccharomyces Genome Database phenotype annotations

Genes whose perturbation gives this phenotype (1):
- FES1 (Hsp70 nucleotide exchange factor FES1): reduction of function, classical genetics, elevated temperature (39°C) PMID:31242183

Phenotype: heat sensitivity: increased (hydrogen peroxide)
Parent terms: is a heat sensitivity: increased
